NDUFB9 (Homo sapiens): relations recorded in MSigDB transcription factor motif sets

NDUFB9 has its expression controlled by PITX2; REL; RELA.